Nucleus ambiguus, ventral division
Mus musculus (genes given as human orthologs), Harmonizome dataset Allen Brain Atlas Adult Mouse Brain Tissue Gene Expression Profiles

Set type: tissue
Association: gene-tissue associations by differential expression of gene across tissues
Measurement: gene expression by in situ hybridization

High expression (1437):
ENGASE, RPS18, BBS7, COQ10B, HMGXB3, TIGD4, MRPS21, CCT7, TMED1, TSACC, ZFP1, ZNF559-ZNF177, KIFC1, WDR5B, VWA2, LATS1, NOD1, WDFY4, HOXC11, COL14A1, SLC15A5, MALL, MOB3C, AKR1C3, SNX8,
ALMS1, MFSD1, AEN, NCCRP1, KHK, FAM90A1, BICDL1, CDX2, SPTY2D1, CAVIN1, CSNK2B, SCN9A, LRSAM1, EIF4B, TWNK, ORC2, SMPX, PRELID3A, ASTE1, CPNE1, OR13G1, LSM3, ASIC5, IL17A, ATP4B,
ITGB4, CHMP1A, SLC11A2, CD300LF, NOM1, TIRAP, SMO, MCC, UTF1, MARVELD2, TRIM35, PEX6, GLB1L, SPRTN, BRD8, ZNHIT1, TMA16, PTER, SPATA9, COMMD9, SPTLC1, NR2C2AP, HEBP2, ZNF48, PRAM1,
MFAP1, PIP4P2, HAL, ACBD3, APOA4, REN, CDC34, PAK2, PIGK, TAS2R1, PKN1, EI24, FARSA, RFK, EHMT2, MYB, TEX46, COL7A1, SOX21, UGGT1, ADAM9, CDCP2, MPC1, CXCL10, AANAT,
SLAIN1, MVK, WDR76, HLA-A, CYP2U1, RPL35A, TGIF2LX, SH2B2, TM9SF2, ZZZ3, AR, RIOK3, DCAF15, CTCF, LAMB3, MYO1G, CCDC102A, VTA1, ADORA3, FPGS, SYT15, CMTM2, GSDMD, TMEM184B, CUEDC2,
ACR, EIF5B, SVIP, TUSC2, NAALADL1, RNF181, LIMS1, DOCK8, PIGX, SELENOO, BFSP1, DMAP1, GPHA2, KRT28, NSUN5, NOP9, REEP4, RAB22A, FGFR4, PFDN2, RTKN2, MORN5, CFDP1, EDN3, SIRT5,
RDH16, SIAH3, BCKDK, MTF1, MAFG, MBNL3, LIPE, CAPRIN1, DNMT3A, DOK4, ZMPSTE24, SYNCRIP, PSPN, PLEKHA3, SLC19A2, NIT1, CISD2, TMPRSS5, RGL2, SLC9A6, GTF3C5, AXIN1, PIK3CG, TYMS, SNX20,
CEACAM19, GNE, ACTR1A, FTO, RAB32, MSANTD3, VAC14, TEX264, GHSR, BHMT2, RBCK1, ALS2CL, TERF2IP, PRELID3B, SLC27A4, SGCB, MARF1, DNAJC18, PI4K2B, GSTM4, LRIF1, THEM5, ARHGAP21, URB2, NXPH1,
GOLT1B, GHRH, KCNK18, GSTZ1, ASPHD2, ACTBL2, THOP1, RALBP1, PILRB, TREML1, SKAP1, FOXL1, SRMS, ANKRD11, RGS19, ZNF274, SART3, CBX3, VEPH1, FAM120B, NIPAL1, SLC9A8, NFX1, MS4A6A, CYP24A1,
BID, SCFD1, FLNC, RBMS1, NFE2L2, MYL6, HAND1, MAPRE1, PARP16, NSG1, RPAP1, HECTD1, MRPL12, MAGED1, SUCLG1, CLTA, THADA, GBGT1, RGSL1, NDUFV3, AGAP1, DDIT4, ZNF519, ARHGAP22, SPATA16,
GPR18, PRRX2, ASPNAT, ITPRIPL1, SNAPIN, KRT25, NHP2, BCL3, SYTL5, EIF6, STX6, ARFGEF1, CALCR, RNF157, CD151, GNG3, SCAND1, ZBTB1, SAMD3, GMNN, CCNA1, CYP2R1, BPIFB6, NCOA7, DDX28,
RNF223, SNURF, AVPI1, GNA14, TMEM231, TOPBP1, CLEC11A, PPARGC1B, IKBKB, CCS, LARP4B, PRMT2IP, BSCL2, UTP6, METTL14, ACRBP, NXNL2, GALNT12, SGCA, BFAR, STOX1, FMO3, ZNF24, TMEM267, PRKAB1,
P2RY14, ZNF2, NTF4, METTL6, TRIP4, CNN1, C16orf54, GHITM, OLA1, CFAP221, TRIM33, COX10, TNFRSF1A, NANOG, KGD4, GP9, TAP1, CTSB, ARB2A, KATNIP, TCHP, PMS1, LRRIQ3, WDR1, NEUROG1,
MRPS22, PARP3, MIEN1, TRMT10A, GSDME, RTN3, SMURF1, ERBB2, DUSP28, PEX14, DNAAF5, NDUFB4, CCR6, PRRG1, HEMK2, ZNF800, SETBP1, ZNRF2, SYK, ATP6V1F, SSR2, DDIT4L, GAS1, MT-ND3, ANKRD49,
TAOK3, THOC3, RASSF5, GALR2, MOSPD1, SOX15, PBRM1, SBNO2, NOL3, TSTD1, HCRTR1, SDF2, SENP8, METTL24, RAB2B, CDK2AP1, DNAI7, RPL6, EDA2R, SYT13, CADPS, JUNB, TMEM80, PRSS37, EVA1A,
FOXR1, KLC2, SLBP, FANCE, AMPH, UBR1, LRP3, TKFC, DBH, TMC3, PFN2, GMPR, ITGA1, CMC2, MOAP1, DBP, IL18RAP, NRAP, PAPPA, TATDN1, ANAPC2, ASB9, LUM, KCNQ2, EXOG,
SNRPB2, CMTM4, RPRD2, LRCH4, ZNF511, NFKBIE, UTS2B, ISG15, SERF2, DNAJC21, ZFAND2A, ADAM7, KMT2B, TAPT1, BCL7B, CPXCR1, NUAK1, GADD45G, ATP5PO, UFC1, CCDC85B, CCT6A, BEND5, LSP1, MPLKIP,
SETD7, IL4R, ISYNA1, MMP13, XIAP, ITGAX, CPLX1, S100A5, CDS2, FAM169A, GSTM3, ABCD1, SLC9A1, ANKRD33, DHRS11, UFSP2, PRSS41, GFI1B, RPL5, TSC22D4, NRCAM, DCN, TK1, FZD8, CCDC83,
ARL6IP1, CCL21, RPL14, PTGES3, GPR61, HAPLN1, PGAP4, CABP2, LYZL6, ATXN10, ETHE1, CYB5R1, CAMKMT, BCL9L, PSMC6, PDGFB, RRP12, ADGRG3, PDZK1IP1, PARD6A, OR4C3, CTDNEP1, FSIP2, ANKRD13C, PPM1K,
HTR7, MRPS35, TAS2R60, C1orf56, AGFG2, DLX2, ACTG2, SMIM20, PRDM4, RPS6KA6, SOX5, PKP1, RPS20, GPR157, CXCL3, RSAD1, SIAE, MFSD8, KASH5, ALKBH5, CCL1, NDUFA12, ZDHHC6, CUL5, ACCS,
WNT10B, DCUN1D4, GCGR, LPIN3, ZIK1, CCNE2, ADGRE1, CORO1C, LOC100505478, AUNIP, NCAPD2, CHD4, TYW2, PAK4, ZNF362, CMAS, PSMB1, HYCC2, TBC1D21, TFB1M, SLC38A12, LIMK2, ZNF444, SIT1, KRT13,
MYLK4, INSL5, MYDGF, STYXL1, IDH3G, FASN, SH2D1A, ARHGDIG, GUSB, OR4C45, MIA2, NDUFB10, STAP1, BSG, ST8SIA1, TNFRSF11B, SOWAHD, RARS1, SCOC, BCL6B, VSNL1, SCAMP3, COL9A1, ELMOD1, DLX3,
FASTKD1, HSD17B7, EXOSC1, TRMT1L, GNAZ, GABARAP, ZNF383, RHBDD1, MFSD6, MEN1, GADD45B, FAM199X, SPATA31F1, NOXRED1, RBM6, CNTNAP2, CHRNA7, IL7, CISD1, VILL, TMEM25, DIPK1A, HSPA14, KARS1, ARHGEF37,
NRG4, LAT2, TAL2, IL18BP, CYP51A1, HOXC10, PLBD1, TRARG1, MMRN2, DHX34, OAZ2, TUT1, ITGB1BP2, SMAD6, MC4R, CYP1B1, GFUS, QTRT2, PTTG1, RAB13, GFI1, FEZ2, TRIM36, KCNC4, MAN2A1,
PGD, RGS10, PNKD, PLAAT5, SMYD4, CD248, TRPM5, IL16, TBC1D31, OR5I1, HOMER3, PJVK, ARL5A, BAG2, RAD17, TSPO, SARNP, KLRG2, CASS4, CCDC8, LIPI, SLC26A8, ZNF618, ZCCHC2, CTRC,
DPP6, IGSF6, C2CD4A, LUC7L, DRC2, H2AZ1, POU2AF2, SLC19A3, SEMA4A, ABCA7, STC2, NLRC3, STPG3, IRAK4, SPATA19, ZC3H11D, ZNF212, G0S2, CPSF3, ARMH3, NDRG4, GPR108, EIF3B, ZNF384, WWC2,
FAM89B, PIGZ, SHROOM1, NDUFV2, CIBAR1, LCOR, MSX2, OAS1, WNT8B, MMD2, HORMAD1, FAM114A2, MYC, SLC44A3, DCTD, PELO, RNF168, TNNI1, HNRNPR, ABTB1, SPRYD3, GPN3, SLC12A8, TEK, RTL8C,
ALG2, CCDC34, MANBAL, DNAJC25, CMTM3, ADGRG7, TREX2, KIF12, SERPINB2, BTNL9, VARS1, APOBEC4, TNFRSF21, CTR9, MRPS5, RPL37A, CHMP3, SLC25A12, LETMD1, BTK, EIF3A, STRIP1, G3BP2, CD2BP2, PCYOX1L,
COQ5, TRIM29, COLEC10, SLC6A14, CREB3L3, PROKR2, APLF, C1QTNF5, CCDC169-SOHLH2, BAZ2A, RPL7A, PER2, NMUR2, CRYGB, CNIH1, NFAT5, VCPKMT, SNX17, CHRM2, DUS1L, OPA1, DUSP2, ARF4, VWA8, VPS37A,
SLC20A1, UBE2N, LYSMD1, RHOJ, OMG, ILRUN, AGPS, MEFV, PTP4A2, DNALI1, PTDSS2, MAP3K11, CIDEC, BCL2L1, CYP2F1, AXDND1, RADIL, STBD1, FASTK, SLC25A36, TNNI3, CD302, LNPEP, DNAJC8, ECSIT,
GJD2, SYCN, SGCD, CDC20, PNKP, CHCHD2, GTF2A2, TATDN2, CAST, MVB12B, INTS1, C4orf51, COXFA4L3, SMCR8, CASKIN2, SARS2, DHDDS, UBASH3A, NYAP1, ATP6V1E1, SERINC4, MARCHF2, MAP7D1, ADPRH, DET1,
ASGR1, LDAH, VPS4A, PNPLA2, TSEN54, FFAR4, ARF5, TRDN, KCNH2, TSC22D1, RALGAPA1, TMUB1, HMX1, KLHL24, SCNM1, ATP5MF, BRD3, PI4KA, LOC390937, COPS7A, PLCB2, NARF, PRKAR1A, INO80D, MIMS1,
PSMC1, LRRC14, GLT1D1, STMN3, PTGIR, ACSL6, NAPRT, ELOVL2, SLC16A6, RIT2, UBE2Q2, GPR75, ASB6, GCLC, STK32B, MSMO1, MINAR1, OCSTAMP, SFRP2, EXOSC2, FABP5, GPT, YJU2B, ENKD1, GNAQ,
STAMBPL1, ENTPD1, CALML5, MCRS1, FNBP4, TEX30, A4GNT, PFN3, HLCS, TRABD, SSTR5, BAMBI, HMOX2, EIPR1, KCTD5, DRC3, TPRA1, BCAS3, CD79B, ERF, SLC25A5, ODF2L, SLC38A11, FKBP3, KLHL27,
PAXBP1, PLEKHA1, TMEM147, NMUR1, SLC22A8, SHH, MLXIPL, CCDC22, ZNF507, FGF9, SDF4, GSC, DNAJB14, PTGFR, TRIM16, MRPL30, VEGFB, STOML2, REEP1, GLRA4, TMEM117, PID1, MNS1, RBM38, MRPS6,
TINF2, C8orf33, SYNRG, EID3, FBRS, PGP, KANSL3, RBM11, PPP1R14B, PHF6, ATP6V1A, ANKRD65, MAPRE3, APLNR, TSC2, TRIM2, SEPTIN3, TAS2R7, THAP2, MMP3, ATP6V1G1, FRMD5, REX1BD, STN1, SH3BGRL,
HERC6, MSTO1, RPP30, RBM4B, ZBTB24, TMEM45A, NAA60, NFXL1, RASA1, SMIM12, HIKESHI, B3GNT8, GPX2, MAGEB18, STK35, ZDHHC19, UNKL, TAS1R1, BCS1L, PRR5L, LMO2, GPR150, DAD1, MRPS24, CMTM5,
CHST4, SMCO1, HOXC6, LRRN4CL, KAZALD1, RPS11, CCDC77, MIDEAS, ACAD9, TPPP3, TVP23A, GLUD1, OLFML2B, TPRG1L, TRAPPC2L, ATG9A, PKIB, ATL2, CBR1, POPDC3, TARDBP, PDILT, THAP1, BIK, ABTB2,
RHOA, CXCL16, FSTL1, NUTF2, HEXIM1, CAMKK1, ISG20, AIF1L, ZNF780B, BLTP3A, NRF1, GMDS, RUNDC1, ANGEL2, MLC1, HOXB9, POU3F4, MMP23B, FGF21, ARL14EPL, GRIN3B, TRIM72, KDM3B, TRAF1, EP300,
ADORA1, IRF6, TXNRD3, LRRC30, TEFM, GOLGA4, SEC31A, SIGLEC9, ZNF729, ITSN2, ISY1-RAB43, NAA15, RAB21, GSTA3, ZSCAN29, SEPTIN14, CPLX4, NDUFV1, LRRN4, SYT3, COL5A2, SURF2, SUMO1, NELFE, MBP,
XIRP2, MED18, EHMT1, LCN12, CRAMP1, MED31, FABP6, EFNA3, PLAAT3, PAIP2B, DDX51, LPIN1, B9D1, KBTBD11, AKAP11, PHLDA1, GIT1, LRRFIP1, RPS23, GFAP, DNAH8, TXLNG, EDARADD, PP2D1, TRAPPC1,
TRAF3IP3, CC2D1B, TMTC1, SRR, FKBP11, LRP5, LOC100130301, CBLIF, PCYT1B, P2RY2, SMG9, FMR1, OR4M1, MYO18A, DMRTA1, SAXO2, DDI2, SYCP2, SNIP1, STIM1, BMP6, HEATR6, METTL4, PTGR1, TMEM132C,
NMB, ABHD11, HARS1, MCM5, RBP2, MROH7, DHCR7, METTL15, CCDC126, WDR27, TCIM, LENG1, TTC9C, RAB7B, ZNF775, HOXC13, FLYWCH2, LGALS3, SAXO4, ST7, PAQR7, ADI1, ZBTB18, ZNF770, WDTC1,
KPNA7, CHPF, PALB2, C2orf76, DHRS7, GPR183, RHOG, MAGEA10, EXOC3L1, SYAP1, NDUFB3, TMEM37, S100A10, ADAT2, CHST9, LSS, ARL6IP6, NPAS4, ALLC, NAF1, BACC1, ARID3A, SERPINA12, TMEM9B, WNT2B,
LRPPRC, KIF5A, TUBA1B, NUDT21, PLIN3, GRAP2, EPC1, OTOG, OR1J1, SURF1, GJA3, NME5, KRT81, PRXL2B, KLF7, GMFB, PLG, E2F6, CENPQ, RIN2, USP15, KHDC4, HECTD2, SLC38A7, EFCAB7,
CCDC186, TMEM140, ETNK1, TGFB3, NEUROG3, CHMP1B, OR10P1, SLC25A26, B4GALT5, ST3GAL3, SPMIP9, ELK1, TULP4, SAMD15, SIAH1, CDK16, TMEM242, ACER2, UBE2G2, TMEM65, NR1H3, COPS3, TPGS1, ATP4A, IDO1,
GCNT1, ESPL1, WDR46, IZUMO1, ACLY, PGLYRP2, ZNF358, CDK4, BBLN, JAM2, NR6A1, MRPL33, KCNS3, TNRC6A, FGF19, FARSB, MOB1A, P2RX3, GNAT3, SIGMAR1, MRPS2, LLPH, NAA10, TAF1D, AHNAK2,
ABCA3, ATOSB, ZBTB21, TRIM47, VKORC1L1, BLMH, RPL13A, TMEM42, RABEPK, TMIGD1, AASS, GNAT1, UGP2, DUSP11, MED4, TBC1D2, STMN4, ALKBH4, CDKN2D, EMC9, FARS2, MTERF2, CSPG4, SUN2, LIMK1,
FBXO2, GPR180, IL2RA, SLC17A2, PYROXD2, TYW5, LRP2, DNAJC15, EMILIN2, UBE2L6, CDKL4, CYP4A11, ABCD4, KDM2B, FBXO46, COPS9, ZNF672, NGDN, TIMM17A, NFATC2, RINL, STUB1, MMP9, ZBTB7A, CD48,
IL17F, POM121L2, PXYLP1, CCNB2, RAD51AP1, ZNF446, CLN8, GPR55, IDNK, HILPDA, RASSF2, ATP6V1D, MSH2, TAF11, ARMCX2, WDR4, CRB2, FDXR, PRUNE2, LSM1, DPYSL4, PCYOX1, AKAP12, LCMT1, ASB1,
NACA, MSANTD4, EPC2, FZD9, ADCYAP1R1, RADX, TAS1R3, SNPH, TREX1, C9orf72, SI, GRIK4, LHX4, EFNA5, FAF2, RNF34, ATP6V0A1, TRIM28, CLDND2, PRKCI, EIF2AK3, NEUROD4, GPX7, EXD1, FEZ1,
AGTR1, OTOP3, SYPL1, GGCX, ELF3, PTAFR, KIF26B, WDR18, ADAMTS3, ETFRF1, ST6GAL2, CAV1, TFAP2A, B4GALT6, PCSK9, INAVA, MYBBP1A, DHX57, SSRP1, ZP2, SLC7A6, PHRF1, ADAMTS2, CYGB, LSM2,
ATXN1, IRF9, TMEM26, OR4K1, TM2D1, GPAT4, CPTP, CAVIN2, COPS7B, THBS1, VSX1, UBE2L3, LHX2, NAIF1, ANXA4, RPL4, HMG20B, CRP, TRIM26, CST7, TMEM81, DYNLT2B, ANKRD13D, ZYX, SLC2A3,
TRHDE, MTIF3, FAM171A2, TBC1D2B, IRAK3, RAP2C, NEK5, ICAM1, FZD1, DUSP7, TMEM120B, MRPS7, CDC5L, GARIN5B, SLC28A2, ARHGAP35, ZNF804B, CLDN6, SCNN1B, UTP4, RTKN, DVL3, GLS, TOB2, NT5C1B,
PLCD1, TMEM33, UCKL1, PCNX4, HIP1, IDUA, TSSK3, KCNA7, TOMM70, HINT3, PTPRT, SLC38A1, MRFAP1, RPP21, ANKFN1, NKRF, DNAJA2, DUOXA2, HK2, GARS1, TUBG2, LAMA3, PSMG2, NRBP1, PTPRR,
METRN, HDGF, MTPAP, LSM12, SMIM1, PILRA, PRSS35, AJUBA, ATP23, ATOX1, CETN3, GPR84, YIF1B, TNFRSF14, IPO13, RAB3IL1, RIC3, SOX9, MYH4, MIP, TIMP1, ZNF208, SYT4, CAMSAP3, EGFL6,
E2F4, C1QL4, GTPBP4, CAMK1D, CASR, GNG7, TGM1, UNG, MTDH, DLX1, PKD1L3, WNT1, RAD54B, SLC7A5, ADAMTS14, CLDN7, NUAK2, HPD, TACR2, KCTD9, NFYC, CDKN2AIP, SERPING1, TCP11L1, CDV3,
FBXO44, TMEM234, LOC101929327, WSCD1, LRBA, CA1, SCN1B, POLM, LEO1, ATP5PF, RHOF, HCN3

Low expression (189):
FCSK CSF2RA PSMG3 YTHDF3 SRSF10 LRCH2 LRWD1 OTUD6A SNX15 SMARCC2 KLK5 PPP1R15B SNAI1 IFT38 MITF SSNA1 SMOX WFIKKN2 RFLNB ACOX1 SYNE2 SS18 VRK1 EPOR RRP15
REM1 CTDSP2 C1QC FBXO4 STXBP4 PDX1 ZNF664 YEATS4 OPRK1 OR10W1 DXO ANAPC16 TEX38 TGS1 CAV2 DHX16 GPR132 SPMAP1 MPV17 WDR43 HACL2 CPSF7 CUL2 RD3 TSKU
GOLGA2 PGPEP1 DNM1 LARGE2 BANF2 KDM4B F13B PLAGL1 ADNP2 RHOBTB2 DDX31 ZNF280B TEDC2 EFCAB5 EPS8L2 ANKK1 GRK3 ADGRD1 TUBGCP5 HNRNPK SLC15A3 ITCH NKAIN4 XYLT2 VTN
ARMC10 PBX2 PHF13 C6orf62 PRDM14 CA5A PCMTD2 CASP7 CHRNA9 TWIST2 MIB1 SACK1C ILK BHLHE40 TM9SF4 CTDSPL FAM234B DRAP1 PLK5 TRIO ANKRD52 TMEM68 COCH CSTF3 BMP2
HIF3A ADCY6 RTL6 MND1 PIP4K2C MDH1 WDR77 NOTCH4 SERGEF PIGN GTSE1 SP3 ATP6V1B2 GABBR1 CLP1 NOB1 PTEN PSMD3 CYP11A1 GALNT15 APPL2 SAR1A SREK1 NDRG3 RETREG2
ARL3 DNTT ZEB2 HNRNPC ERO1A CNOT9 CCDC117 NOAZFP UCN3 PNPLA1 HOXA7 SRSF6 PRPH KYNU RSBN1 MDM4 API5 PTHLH ACSBG1 STX17 PKNOX2 HDAC4 CERS2 TFAP2D KRT40
RAP2A SENP2 TRIL ZNF12 TMEM109 MAN1A2 YWHAE PISD WHR1 FUNDC2 ZC3H11A PLEKHG6 DNER SAMSN1 IGSF5 ZFP36L1 CD9 CTSF APLP2 MMP25 PPFIBP1 NOCT FUCA1 MPV17L2 DNMBP
ANO1 TEX44 STK38 ZBTB10 LARS1 SYNGR3 NCDN USP2 HENMT1 PIK3R5 GPR21 UGT2A1 SOAT1 SON
